# P11.aa

Organism: Caenorhabditis elegans
Source: Alliance of Genome Resources curated wild-type expression

post-embryonic cell of pedigree P11.aa

Genes expressed here (2):
- pag-3 (Zinc finger protein GFI1 homolog pag-3): (Nematoda Life Stage, immunohistochemistry) PMID:11923211
- mab-5 (Homeobox protein mab-5): (Nematoda Life Stage, immunohistochemistry) PMID:8103754

Identifier: WBbt:0007225
Parent terms: is a post-embryonic cell
